# HOXB1 (homeobox B1)

Organism: Homo sapiens
Source: TFLink, small- and large-scale evidence

Targets (3):
OTX2, TCF4, TCF7L2
